ck20
Homo sapiens, Harmonizome dataset GeneRIF Biological Term Annotations

Set type: biological term
Association: gene-biological term associations from literature-supported statements describing functions of genes
Measurement: association by literature curation

Genes (20):
CD44, CD99, CDX2, CEACAM1, CEACAM5, ERBB2, FGFR3, GPC3, GUCY2C, KCNH2, KRT14, KRT18, KRT19, KRT20, KRT7, MME, MMP11, MUC1, MUC2, VEGFA
